# PMC3102668-pone.0019774.s021.xls-LR3 Vs LR2-up Regulation-Human Gene

Organism: Homo sapiens
Source: Enrichr library Rummagene signatures
Set type: gene sets mined from supplementary tables of open-access papers
Resource: https://rummagene.com/

Labelled up (27):
ACTN2, ADSL, AMPD1, APOE, ARPC3, ATF4, CA3, CDKN1A, CFL2, CKM, DCN, EGF, ENO3, FOS, MEF2C, MMP2, MYH7, MYL11, NDUFB9, PFKM, PGAM2, RAMP1, RPL14, SFRP4, THBS3,
TPM2, TPM3

Study: PMC3102668
